Organism: Drosophila melanogaster
Source: Alliance of Genome Resources curated wild-type expression

Genes expressed here (346):
- aay: (embryonic stage 10, RNA in situ); (embryonic stage 12, RNA in situ); 5 more
- Acbp2: (embryonic stage 11, RNA in situ); (embryonic stage 13, RNA in situ); 4 more
- Acer: (embryonic stage 5, RNA in situ); (embryonic stage 6, RNA in situ); 1 more
- Acsx1L: (embryonic stage 11, RNA in situ); (embryonic stage 13, RNA in situ); 8 more
- Acsx1R: (embryonic stage 16, RNA in situ); (embryonic stage 10, RNA in situ); 8 more
- Acsx3: (embryonic stage 14, RNA in situ); (embryonic stage 16, RNA in situ); 4 more
- Agpat2: (embryonic stage 13, RNA in situ); (embryonic stage 15, RNA in situ); 4 more
- AhcyL2: (embryonic stage 10, RNA in situ); (embryonic stage 11, RNA in situ); 4 more
- Aldh7A1: (embryonic stage 11, RNA in situ); (embryonic stage 12, RNA in situ); 4 more
- alpha-Est7: (embryonic stage 14, RNA in situ); (embryonic stage 12, RNA in situ); 4 more
- Ama: (embryonic stage 13, RNA in situ); (embryonic stage 12, RNA in situ); 4 more
- AMPdeam: (embryonic stage 13, RNA in situ); (embryonic stage 15, RNA in situ); 4 more
- anchor: (embryonic stage 14, RNA in situ); (embryonic stage 12, RNA in situ); 4 more
- aos: (embryonic stage 4, RNA in situ); (embryonic stage 5, RNA in situ); 3 more
- apolpp: (embryonic stage 14, RNA in situ); (embryonic stage 16, RNA in situ); 5 more
- Apoltp: (embryonic stage 15, RNA in situ); (embryonic stage 16, RNA in situ); 4 more
- Atet: (embryonic stage 9, RNA in situ); (embryonic stage 5, RNA in situ); 11 more
- Aven: (embryonic stage 5, RNA in situ) PMID:21368576
- axed: (embryonic stage 11, RNA in situ); (embryonic stage 12, RNA in situ)
- bark: (embryonic stage 15, RNA in situ); (embryonic stage 13, RNA in situ); 2 more
- be: (embryonic stage 5, RNA in situ) PMID:8816799
- beat-IIIc (beaten path IIIc): (embryonic stage 5, RNA in situ); (embryonic stage 6, RNA in situ); 5 more
- Bhmt: (embryonic stage 15, RNA in situ); (embryonic stage 13, RNA in situ); 4 more
- BNIP3: (embryonic stage 14, RNA in situ); (embryonic stage 16, RNA in situ); 4 more
- Bsg: (embryonic stage 10, RNA in situ); (embryonic stage 15, RNA in situ); 6 more
- bun: (embryonic stage 14, RNA in situ); (embryonic stage 16, RNA in situ); 2 more
- bwa: (embryonic stage 10, RNA in situ); (embryonic stage 9, RNA in situ)
- cad: (embryonic stage 15, RNA in situ); (embryonic stage 16, RNA in situ); 2 more
- Cat: (embryonic stage 14, RNA in situ); (embryonic stage 11, RNA in situ); 4 more
- cathD: (embryonic stage 14, RNA in situ); (embryonic stage 12, RNA in situ); 4 more
- cbt: (embryonic stage 14, immunohistochemistry) PMID:21109026
- CD98hc: (embryonic stage 5, RNA in situ); (embryonic stage 11, RNA in situ); 9 more
- CG10433: (embryonic stage 15, RNA in situ); (embryonic stage 16, RNA in situ); 4 more
- CG10512: (embryonic stage 13, RNA in situ); (embryonic stage 16, RNA in situ); 4 more
- CG10621: (embryonic stage 15, RNA in situ); (embryonic stage 13, RNA in situ); 4 more
- CG1146: (embryonic stage 5, RNA in situ); (embryonic stage 6, RNA in situ); 1 more
- CG11714: (embryonic stage 12, RNA in situ); (embryonic stage 15, RNA in situ); 4 more
- CG11791: (embryonic stage 9, RNA in situ); (embryonic stage 10, RNA in situ); 2 more
- CG12290: (embryonic stage 15, RNA in situ); (embryonic stage 11, RNA in situ); 4 more
- CG12581: (embryonic stage 6, RNA in situ); (embryonic stage 4, RNA in situ); 1 more
- CG1273: (embryonic stage 11, RNA in situ); (embryonic stage 10, RNA in situ); 2 more
- CG13795: (embryonic stage 15, RNA in situ); (embryonic stage 14, RNA in situ); 4 more
- CG13894: (embryonic stage 4, RNA in situ); (embryonic stage 5, RNA in situ); 1 more
- CG13907 (uncharacterized protein): (embryonic stage 11, RNA in situ); (embryonic stage 12, RNA in situ); 4 more
- CG14014: (embryonic stage 4, RNA in situ); (embryonic stage 5, RNA in situ); 5 more
- CG14275: (embryonic stage 14, RNA in situ); (embryonic stage 12, RNA in situ); 4 more
- CG14427: (embryonic stage 5, RNA in situ); (embryonic stage 7, RNA in situ); 5 more
- CG14629: (embryonic stage 15, RNA in situ); (embryonic stage 11, RNA in situ); 4 more
- CG14856 (uncharacterized protein): (embryonic stage 13, RNA in situ); (embryonic stage 11, RNA in situ); 4 more
- CG15117: (embryonic stage 16, RNA in situ); (embryonic stage 13, RNA in situ); 2 more
- CG15236: (embryonic stage 4, RNA in situ); (embryonic stage 7, RNA in situ); 3 more
- CG15282: (embryonic stage 16, RNA in situ); (embryonic stage 14, RNA in situ); 4 more
- CG15347: (embryonic stage 15, RNA in situ); (embryonic stage 12, RNA in situ); 4 more
- CG15717: (embryonic stage 15, RNA in situ); (embryonic stage 16, RNA in situ); 2 more
- CG15739: (embryonic stage 12, RNA in situ); (embryonic stage 15, RNA in situ); 4 more
- CG1637: (embryonic stage 13, RNA in situ); (embryonic stage 15, RNA in situ); 4 more
- CG16815: (embryonic stage 10, RNA in situ); (embryonic stage 4, RNA in situ); 7 more
- CG17029: (embryonic stage 12, RNA in situ); (embryonic stage 11, RNA in situ)
- CG17065: (embryonic stage 16, RNA in situ); (embryonic stage 13, RNA in situ); 4 more
- CG17110: (embryonic stage 16, RNA in situ); (embryonic stage 15, RNA in situ); 2 more
- CG17754: (embryonic stage 11, RNA in situ); (embryonic stage 13, RNA in situ); 4 more
- CG18135: (embryonic stage 12, RNA in situ); (embryonic stage 16, RNA in situ); 4 more
- CG2065: (embryonic stage 14, RNA in situ); (embryonic stage 15, RNA in situ); 4 more
- CG2865: (embryonic stage 5, RNA in situ); (embryonic stage 4, RNA in situ); 1 more
- CG30265: (embryonic stage 9, RNA in situ) PMID:18255354
- CG30344: (embryonic stage 13, RNA in situ); (embryonic stage 16, RNA in situ); 2 more
- CG3036: (embryonic stage 6, RNA in situ) PMID:18255354; (embryonic stage 7, RNA in situ) PMID:18255354; 1 more
- CG30431: (embryonic stage 13, RNA in situ); (embryonic stage 10, RNA in situ); 8 more
- CG3097: (embryonic stage 11, RNA in situ); (embryonic stage 12, RNA in situ)
- CG31313 (uncharacterized protein): (embryonic stage 11, RNA in situ); (embryonic stage 12, RNA in situ); 4 more
- CG31431: (embryonic stage 9, RNA in situ); (embryonic stage 8, RNA in situ); 8 more
- CG3164: (embryonic stage 11, RNA in situ); (embryonic stage 15, RNA in situ); 4 more
- CG3168: (embryonic stage 14, RNA in situ); (embryonic stage 15, RNA in situ); 4 more
- CG31705: (embryonic stage 15, RNA in situ); (embryonic stage 14, RNA in situ); 4 more
- CG31775: (embryonic stage 12, RNA in situ); (embryonic stage 14, RNA in situ); 4 more
- CG31808: (embryonic stage 15, RNA in situ); (embryonic stage 14, RNA in situ); 4 more
- CG31886: (embryonic stage 13, RNA in situ); (embryonic stage 15, RNA in situ); 4 more
- CG32137: (embryonic stage 8, RNA in situ); (embryonic stage 5, RNA in situ); 5 more
- CG32276: (embryonic stage 15, RNA in situ); (embryonic stage 10, RNA in situ); 6 more
- CG3246: (embryonic stage 15, RNA in situ); (embryonic stage 11, RNA in situ); 4 more
- CG32687: (embryonic stage 15, RNA in situ); (embryonic stage 13, RNA in situ); 2 more
- CG33099: (embryonic stage 14, RNA in situ); (embryonic stage 9, RNA in situ); 6 more
- CG33229: (embryonic stage 5, RNA in situ); (embryonic stage 4, RNA in situ); 1 more
- CG34370: (embryonic stage 9, RNA in situ); (embryonic stage 12, RNA in situ); 2 more
- CG34376: (embryonic stage 15, RNA in situ); (embryonic stage 7, RNA in situ); 11 more
- CG3829 (uncharacterized protein): (embryonic stage 11, RNA in situ); (embryonic stage 9, RNA in situ); 6 more
- CG3999: (embryonic stage 11, RNA in situ); (embryonic stage 12, RNA in situ); 2 more
- CG42586: (embryonic stage 13, RNA in situ); (embryonic stage 15, RNA in situ); 4 more
- CG4306: (embryonic stage 12, RNA in situ); (embryonic stage 14, RNA in situ); 4 more
- CG4440: (embryonic stage 14, RNA in situ); (embryonic stage 16, RNA in situ); 2 more
- CG5149: (embryonic stage 4, RNA in situ); (embryonic stage 6, RNA in situ); 7 more
- CG5160: (embryonic stage 9, RNA in situ); (embryonic stage 5, RNA in situ); 3 more
- CG5171: (embryonic stage 5, RNA in situ); (embryonic stage 15, RNA in situ); 11 more
- CG5196: (embryonic stage 4, RNA in situ); (embryonic stage 6, RNA in situ); 3 more
- CG5254: (embryonic stage 13, RNA in situ); (embryonic stage 12, RNA in situ); 4 more
- CG5390: (embryonic stage 11, RNA in situ); (embryonic stage 15, RNA in situ); 4 more
- CG5532: (embryonic stage 13, RNA in situ); (embryonic stage 15, RNA in situ); 4 more
- CG5773: (embryonic stage 12, RNA in situ); (embryonic stage 9, RNA in situ); 2 more
- CG5828: (embryonic stage 12, RNA in situ); (embryonic stage 13, RNA in situ); 4 more
- CG5853: (embryonic stage 12, RNA in situ); (embryonic stage 11, RNA in situ)
- CG5888: (embryonic stage 13, RNA in situ); (embryonic stage 15, RNA in situ); 2 more
- CG5958: (embryonic stage 11, RNA in situ); (embryonic stage 10, RNA in situ); 6 more
- CG5973: (embryonic stage 12, RNA in situ); (embryonic stage 15, RNA in situ); 4 more
- CG6125 (uncharacterized protein): (embryonic stage 11, RNA in situ); (embryonic stage 12, RNA in situ); 2 more
- CG6126: (embryonic stage 16, RNA in situ); (embryonic stage 13, RNA in situ); 2 more
- CG6178: (embryonic stage 12, RNA in situ); (embryonic stage 11, RNA in situ)
- CG6398 (uncharacterized protein): (embryonic stage 7, RNA in situ); (embryonic stage 4, RNA in situ); 3 more
- CG6738: (embryonic stage 11, RNA in situ); (embryonic stage 13, RNA in situ); 4 more
- CG6830 (uncharacterized protein): (embryonic stage 11, RNA in situ); (embryonic stage 13, RNA in situ); 6 more
- CG6870: (embryonic stage 14, RNA in situ); (embryonic stage 11, RNA in situ); 4 more
- CG6891 (uncharacterized protein): (embryonic stage 15, RNA in situ); (embryonic stage 14, RNA in situ); 6 more
- CG7149: (embryonic stage 15, RNA in situ); (embryonic stage 13, RNA in situ); 2 more
- CG7272: (embryonic stage 15, RNA in situ); (embryonic stage 14, RNA in situ); 4 more
- CG7299: (embryonic stage 16, RNA in situ); (embryonic stage 13, RNA in situ); 4 more
- CG7458: (embryonic stage 16, RNA in situ); (embryonic stage 11, RNA in situ); 4 more
- CG7860: (embryonic stage 14, RNA in situ); (embryonic stage 16, RNA in situ); 2 more
- CG8066: (embryonic stage 16, RNA in situ); (embryonic stage 12, RNA in situ); 7 more
- CG8112 (uncharacterized protein): (embryonic stage 15, RNA in situ); (embryonic stage 12, RNA in situ); 4 more
- CG8195: (embryonic stage 4, RNA in situ); (embryonic stage 12, RNA in situ); 7 more
- CG8665: (embryonic stage 13, RNA in situ); (embryonic stage 16, RNA in situ); 2 more
- CG8668: (embryonic stage 12, RNA in situ); (embryonic stage 11, RNA in situ)
- CG8745: (embryonic stage 15, RNA in situ); (embryonic stage 11, RNA in situ); 6 more
- CG8960: (embryonic stage 8, RNA in situ); (embryonic stage 6, RNA in situ); 5 more
- CG9119: (embryonic stage 12, RNA in situ); (embryonic stage 11, RNA in situ); 4 more
- CG9331: (embryonic stage 12, RNA in situ); (embryonic stage 16, RNA in situ); 4 more
- CG9444: (embryonic stage 16, RNA in situ); (embryonic stage 15, RNA in situ); 4 more
- CG9449: (embryonic stage 9, RNA in situ); (embryonic stage 15, RNA in situ); 6 more
- CG9932: (embryonic stage 12, RNA in situ); (embryonic stage 13, RNA in situ); 4 more
- chk: (embryonic stage 14, RNA in situ); (embryonic stage 12, RNA in situ); 4 more
- cn: (embryonic stage 12, RNA in situ); (embryonic stage 11, RNA in situ)
- CNT2: (embryonic stage 10, RNA in situ); (embryonic stage 7, RNA in situ); 2 more
- Corp: (embryonic stage 7, RNA in situ); (embryonic stage 8, RNA in situ); 5 more
- Cpr: (embryonic stage 11, RNA in situ); (embryonic stage 12, RNA in situ)
- CrebA: (embryonic stage 10, RNA in situ); (embryonic stage 5, RNA in situ); 5 more
- crq: (embryonic stage 12, RNA in situ); (embryonic stage 10, RNA in situ); 2 more
- Cth: (embryonic stage 14, RNA in situ); (embryonic stage 15, RNA in situ); 4 more
- Ctr1B: (embryonic stage 6, RNA in situ); (embryonic stage 7, RNA in situ); 3 more
- CtsB: (embryonic stage 13, RNA in situ); (embryonic stage 16, RNA in situ); 2 more
- Cyp12c1: (embryonic stage 13, RNA in situ); (embryonic stage 12, RNA in situ); 4 more
- Cyp12d1-d: (embryonic stage 11, RNA in situ); (embryonic stage 12, RNA in situ)
- Cyp12d1-p: (embryonic stage 11, RNA in situ); (embryonic stage 12, RNA in situ)
- Cyp18a1: (embryonic stage 16, RNA in situ); (embryonic stage 15, RNA in situ); 2 more
- Cyp304a1: (embryonic stage 14, RNA in situ); (embryonic stage 16, RNA in situ); 2 more
- Cyp309a1: (embryonic stage 16, RNA in situ); (embryonic stage 12, RNA in situ); 4 more
- Cyp310a1: (embryonic stage 16, RNA in situ); (embryonic stage 16, RNA in situ) PMID:19289821; 14 more
- Cyp4e2: (embryonic stage 11, RNA in situ); (embryonic stage 14, RNA in situ); 4 more
- Cyp6a16 (Cytochrome P450 6a16): (embryonic stage 14, RNA in situ); (embryonic stage 16, RNA in situ); 4 more
- Cyp6a18: (embryonic stage 13, RNA in situ); (embryonic stage 12, RNA in situ); 4 more
- Cyp6a8: (embryonic stage 14, RNA in situ); (embryonic stage 15, RNA in situ); 4 more
- Cyp6d4: (embryonic stage 13, RNA in situ) PMID:19289821; (embryonic stage 15, RNA in situ) PMID:19289821; 5 more
- Cyp6d5: (embryonic stage 12, RNA in situ); (embryonic stage 16, RNA in situ); 4 more
- Cyp9f2: (embryonic stage 15, RNA in situ); (embryonic stage 14, RNA in situ); 2 more
- Cyp9f3: (embryonic stage 16, RNA in situ); (embryonic stage 15, RNA in situ); 4 more
- Cyt-b5-r: (embryonic stage 12, RNA in situ); (embryonic stage 15, RNA in situ); 4 more
- dap: (embryonic stage 4, immunohistochemistry) PMID:8980230
- DAT: (embryonic stage 7, RNA in situ); (embryonic stage 4, RNA in situ); 3 more
- Dgat2: (embryonic stage 11, RNA in situ); (embryonic stage 14, RNA in situ); 4 more
- Dlip1: (embryonic stage 13, RNA in situ); (embryonic stage 14, RNA in situ); 2 more
- Dph1: (embryonic stage 14, RNA in situ); (embryonic stage 16, RNA in situ); 2 more
- dpr17: (embryonic stage 13, RNA in situ); (embryonic stage 12, RNA in situ); 4 more
- Drat: (embryonic stage 15, RNA in situ); (embryonic stage 13, RNA in situ); 4 more
- Drs: (embryonic stage 15, RNA in situ); (embryonic stage 13, RNA in situ); 2 more
- E(spl)m4-BFM: (embryonic stage 5, northern) PMID:16453817
- E(spl)m5-HLH: (embryonic stage 5, northern) PMID:16453817
- E(spl)m7-HLH: (embryonic stage 5, northern) PMID:16453817
- Ect3: (embryonic stage 13, RNA in situ); (embryonic stage 15, RNA in situ); 2 more
- Esp: (embryonic stage 5, RNA in situ); (embryonic stage 4, RNA in situ); 1 more
- Est-6: (embryonic stage 16, RNA in situ); (embryonic stage 14, RNA in situ); 4 more
- fat-spondin: (embryonic stage 16, RNA in situ); (embryonic stage 14, RNA in situ); 4 more
- Fatp1: (embryonic stage 14, RNA in situ); (embryonic stage 12, RNA in situ); 4 more
- Fatp3: (embryonic stage 11, RNA in situ); (embryonic stage 14, RNA in situ); 4 more
- Fer1HCH (Ferritin 1 heavy chain homologue): (embryonic stage 11, RNA in situ); (embryonic stage 13, RNA in situ); 7 more
- Fer2LCH: (embryonic stage 13, RNA in situ); (embryonic stage 12, RNA in situ); 4 more
- fj: (embryonic stage 5, RNA in situ); (embryonic stage 6, RNA in situ); 1 more
- fkh (fork head): (embryonic stage 11, RNA in situ); (embryonic stage 14, immunohistochemistry) PMID:21698206; 15 more
- Fmo-1: (embryonic stage 15, RNA in situ); (embryonic stage 16, RNA in situ); 2 more
- fok: (embryonic stage 12, RNA in situ); (embryonic stage 13, RNA in situ); 4 more
- fs(1)Ya (female sterile (1) Young arrest): (embryonic stage, immunohistochemistry) PMID:8174776
- fusl: (embryonic stage 13, RNA in situ); (embryonic stage 14, RNA in situ); 2 more
- Gale: (embryonic stage 11, RNA in situ); (embryonic stage 9, RNA in situ); 2 more
- galectin: (embryonic stage 14, RNA in situ); (embryonic stage 15, RNA in situ); 2 more
- Galt: (embryonic stage 11, RNA in situ); (embryonic stage 10, RNA in situ); 2 more
- gb: (embryonic stage 10, RNA in situ); (embryonic stage 9, RNA in situ); 2 more
- Gbp2: (embryonic stage 15, RNA in situ); (embryonic stage 12, RNA in situ); 4 more
- Gbs-70E: (embryonic stage 5, RNA in situ); (embryonic stage 7, RNA in situ); 7 more
- gem: (embryonic stage 10, RNA in situ); (embryonic stage 9, RNA in situ); 6 more
- GILT3 (Gamma-interferon-inducible lysosomal thiol reductase 3): (embryonic stage 16, RNA in situ); (embryonic stage 11, RNA in situ); 6 more
- glob1 (globin 1): (embryonic stage 11, RNA in situ) PMID:12048208
- Glut4EF: (embryonic stage 9, RNA in situ); (embryonic stage 5, RNA in situ); 11 more
- Gs1: (embryonic stage 10, RNA in situ); (embryonic stage 12, RNA in situ); 2 more
- Gs2: (embryonic stage 13, RNA in situ); (embryonic stage 11, RNA in situ); 6 more
- GstE12: (embryonic stage 16, RNA in situ); (embryonic stage 14, RNA in situ); 2 more
- GstE6: (embryonic stage 16, RNA in situ); (embryonic stage 14, RNA in situ); 4 more
- GstT4: (embryonic stage 13, RNA in situ); (embryonic stage 15, RNA in situ); 2 more
- Gtpx: (embryonic stage 15, RNA in situ); (embryonic stage 14, RNA in situ); 4 more
- Gyg: (embryonic stage 3, in situ reporter) PMID:36805634; (embryonic stage 4, in situ reporter) PMID:36805634; 1 more
- hb: (embryonic stage 4, RNA in situ); (embryonic stage 6, RNA in situ); 1 more
- Hel89B: (embryonic stage 4, RNA in situ); (embryonic stage 8, RNA in situ); 3 more
- Hsp67Bc: (embryonic stage 15, RNA in situ); (embryonic stage 14, RNA in situ); 4 more
- Idgf2: (embryonic stage 14, RNA in situ); (embryonic stage 16, RNA in situ); 2 more
- Idgf3: (embryonic stage 14, RNA in situ); (embryonic stage 11, RNA in situ); 4 more
- Idgf4: (embryonic stage 16, RNA in situ); (embryonic stage 12, RNA in situ); 4 more
- Idgf6: (embryonic stage 11, RNA in situ); (embryonic stage 13, RNA in situ); 4 more
- Ilp4 (Insulin-like peptide 4): (embryonic stage 6, RNA in situ); (embryonic stage 4, RNA in situ); 1 more
- Indy: (embryonic stage 12, RNA in situ); (embryonic stage 11, RNA in situ)
- Inx3: (embryonic stage 4, RNA in situ); (embryonic stage 5, RNA in situ); 1 more
- Ip6k: (embryonic stage 14, RNA in situ); (embryonic stage 6, RNA in situ); 9 more
- Irc: (embryonic stage 13, RNA in situ); (embryonic stage 16, RNA in situ); 4 more
- Jheh2: (embryonic stage 15, RNA in situ); (embryonic stage 16, RNA in situ); 2 more
- JhI-26: (embryonic stage 13, RNA in situ); (embryonic stage 11, RNA in situ); 4 more
- kar: (embryonic stage 14, RNA in situ); (embryonic stage 15, RNA in situ); 4 more
- kay: (embryonic stage 15, RNA in situ); (embryonic stage 16, RNA in situ); 2 more
- Kaz-m1: (embryonic stage 11, RNA in situ); (embryonic stage 7, RNA in situ); 4 more
- kcc: (embryonic stage 14, RNA in situ); (embryonic stage 15, RNA in situ); 2 more
- Keap1: (embryonic stage 8, RNA in situ); (embryonic stage 12, RNA in situ); 7 more
- kek5: (embryonic stage 6, RNA in situ); (embryonic stage 4, RNA in situ); 1 more
- kmr: (embryonic stage 9, RNA in situ); (embryonic stage 10, RNA in situ); 5 more
- l(1)G0196: (embryonic stage 11, RNA in situ); (embryonic stage 12, RNA in situ); 4 more
- l(2)k09913: (embryonic stage 12, RNA in situ); (embryonic stage 11, RNA in situ)
- l(3)neo38: (embryonic stage 8, RNA in situ); (embryonic stage 10, RNA in situ); 5 more
- Lapsyn: (embryonic stage 10, RNA in situ); (embryonic stage 7, RNA in situ); 6 more
- Lime: (embryonic stage 9, RNA in situ); (embryonic stage 6, RNA in situ); 7 more
- Lip4: (embryonic stage 12, RNA in situ); (embryonic stage 9, RNA in situ); 6 more
- LManII (Lysosomal alpha-mannosidase II): (embryonic stage 16, RNA in situ); (embryonic stage 14, RNA in situ); 4 more
- lncRNA:marge: (embryonic stage 6, transcript expression) PMID:28860209; (embryonic stage 6, RNA in situ) PMID:28860209
- lncRNA:roX1 (long non-coding RNA on the X 1): (embryonic stage 5, RNA in situ); (embryonic stage 6, RNA in situ); 1 more
- loco: (embryonic stage 15, RNA in situ); (embryonic stage 13, RNA in situ); 2 more
- Lsd-1: (embryonic stage 16, RNA in situ); (embryonic stage 12, RNA in situ); 4 more
- Lsd-2: (embryonic stage 12, RNA in situ); (embryonic stage 11, RNA in situ); 4 more
- lt: (embryonic stage 13, RNA in situ); (embryonic stage 11, RNA in situ); 6 more
- Mabi: (embryonic stage 6, RNA in situ); (embryonic stage 5, RNA in situ); 3 more
- Mcad: (embryonic stage 13, RNA in situ); (embryonic stage 15, RNA in situ); 2 more
- Men: (embryonic stage 13, RNA in situ); (embryonic stage 15, RNA in situ); 4 more
- MESR3: (embryonic stage 9, RNA in situ); (embryonic stage 10, RNA in situ); 2 more
- mfas: (embryonic stage 11, RNA in situ); (embryonic stage 13, RNA in situ); 4 more
- MFS12: (embryonic stage 10, RNA in situ); (embryonic stage 12, RNA in situ); 6 more
- MFS14: (embryonic stage 11, RNA in situ); (embryonic stage 11, RNA in situ) PMID:18255354; 22 more
- mgl (Megalin): (embryonic stage 4, RNA in situ); (embryonic stage 6, RNA in situ); 1 more
- miple1: (embryonic stage 10, RNA in situ); (embryonic stage 9, RNA in situ)
- mir-8: (embryonic stage 10, RNA in situ) PMID:16330759
- mlt: (embryonic stage 13, RNA in situ); (embryonic stage 16, RNA in situ); 2 more
- mnd: (embryonic stage 8, RNA in situ); (embryonic stage 4, RNA in situ); 5 more
- Mondo (mondo): (embryonic stage 15, RNA in situ); (embryonic stage 10, RNA in situ); 6 more
- mRpL39: (embryonic stage 7, RNA in situ); (embryonic stage 8, RNA in situ)
- mrva: (embryonic stage 14, RNA in situ); (embryonic stage 12, RNA in situ); 4 more
- Msp300: (embryonic stage 8, RNA in situ); (embryonic stage 5, RNA in situ); 7 more
- MsrA: (embryonic stage 13, RNA in situ); (embryonic stage 14, RNA in situ); 6 more
- mtd: (embryonic stage 12, RNA in situ); (embryonic stage 16, RNA in situ); 8 more
- nAChRalpha2: (embryonic stage 15, RNA in situ); (embryonic stage 5, RNA in situ); 7 more
- NaPi-T: (embryonic stage 11, RNA in situ); (embryonic stage 10, RNA in situ); 2 more
- Ndae1: (embryonic stage 8, RNA in situ); (embryonic stage 14, RNA in situ); 11 more
- nebu: (embryonic stage 11, RNA in situ); (embryonic stage 10, RNA in situ); 2 more
- Nepl18 (Neprilysin-like 18): (embryonic stage 12, RNA in situ); (embryonic stage 14, RNA in situ); 4 more
- NFAT: (embryonic stage 9, RNA in situ); (embryonic stage 7, RNA in situ); 11 more
- NimC4: (embryonic stage 11, RNA in situ); (embryonic stage 12, RNA in situ); 7 more
- Nin: (embryonic stage 8, RNA in situ); (embryonic stage 12, RNA in situ); 9 more
- ninaD (neither inactivation nor afterpotential D): (embryonic stage 12, RNA in situ); (embryonic stage 16, RNA in situ); 4 more
- Nmdmc: (embryonic stage 16, RNA in situ); (embryonic stage 12, RNA in situ); 4 more
- Nplp2: (embryonic stage 9, RNA in situ); (embryonic stage 12, RNA in situ); 6 more
- nrv1: (embryonic stage 9, RNA in situ); (embryonic stage 16, RNA in situ); 6 more
- Nt5b: (embryonic stage 13, RNA in situ); (embryonic stage 11, RNA in situ); 4 more
- numb: (embryonic stage 5, RNA in situ); (embryonic stage 6, RNA in situ); 1 more
- Oat: (embryonic stage 11, RNA in situ); (embryonic stage 16, RNA in situ); 4 more
- Oatp58Dc: (embryonic stage 11, RNA in situ); (embryonic stage 9, RNA in situ); 11 more
- Obp99b (Odorant-binding protein 99b): (embryonic stage 13, RNA in situ); (embryonic stage 16, RNA in situ); 2 more
- Obp99c (Odorant-binding protein 99c): (embryonic stage 16, RNA in situ); (embryonic stage 13, RNA in situ); 2 more
- olf186-M: (embryonic stage 15, RNA in situ); (embryonic stage 13, RNA in situ); 2 more
- Oscillin: (embryonic stage 8, RNA in situ); (embryonic stage 15, RNA in situ); 11 more
- P5cr-2: (embryonic stage 16, RNA in situ); (embryonic stage 15, RNA in situ); 4 more
- P5CS: (embryonic stage 13, RNA in situ); (embryonic stage 16, RNA in situ); 4 more
- Paics: (embryonic stage 15, RNA in situ); (embryonic stage 13, RNA in situ); 2 more
- Pcyt1: (embryonic stage 6, RNA in situ); (embryonic stage 10, RNA in situ); 5 more
- Pepck1: (embryonic stage 10, RNA in situ); (embryonic stage 13, RNA in situ); 6 more
- Pepck2: (embryonic stage 4, RNA in situ); (embryonic stage 9, RNA in situ); 9 more
- Pfas: (embryonic stage 14, RNA in situ); (embryonic stage 12, RNA in situ); 4 more
- phtm: (embryonic stage 4, RNA in situ); (embryonic stage 5, RNA in situ); 1 more
- phu: (embryonic stage 4, RNA in situ); (embryonic stage 11, RNA in situ); 11 more
- Pif1A (PFTAIRE-interacting factor 1A): (embryonic stage 16, RNA in situ); (embryonic stage 13, RNA in situ); 2 more
- Pif1B: (embryonic stage 16, RNA in situ); (embryonic stage 14, RNA in situ); 2 more
- Pino: (embryonic stage 8, RNA in situ); (embryonic stage 12, RNA in situ); 5 more
- Pka-C3 (Protein kinase, cAMP-dependent, catalytic subunit 3): (embryonic stage 8, RNA in situ); (embryonic stage 6, RNA in situ); 3 more
- PpD5: (embryonic stage 15, RNA in situ); (embryonic stage 16, RNA in situ); 6 more
- prage: (embryonic stage 4, RNA in situ); (embryonic stage 9, RNA in situ); 5 more
- Prat2: (embryonic stage 15, RNA in situ); (embryonic stage 14, RNA in situ); 6 more
- prtp: (embryonic stage 12, RNA in situ); (embryonic stage 15, RNA in situ); 4 more
- Prx6c: (embryonic stage 15, RNA in situ); (embryonic stage 13, RNA in situ); 7 more
- ps: (embryonic stage 11, RNA in situ); (embryonic stage 6, RNA in situ); 7 more
- Rab19: (embryonic stage 14, RNA in situ); (embryonic stage 15, RNA in situ); 2 more
- Rchy1: (embryonic stage 15, RNA in situ); (embryonic stage 13, RNA in situ); 2 more
- ReepA: (embryonic stage 16, RNA in situ); (embryonic stage 13, RNA in situ); 2 more
- regucalcin: (embryonic stage 11, RNA in situ); (embryonic stage 12, RNA in situ); 4 more
- Rel: (embryonic stage 15, RNA in situ); (embryonic stage 11, RNA in situ); 4 more
- REPTOR (Repressed by TOR): (embryonic stage 7, RNA in situ); (embryonic stage 8, RNA in situ); 4 more
- Rift: (embryonic stage 11, RNA in situ); (embryonic stage 12, RNA in situ)
- rogdi: (embryonic stage 11, RNA in situ); (embryonic stage 14, RNA in situ); 4 more
- rpr: (embryonic stage 6, RNA in situ); (embryonic stage 8, RNA in situ); 5 more
- RpS12 (Ribosomal protein S12): (embryonic stage 4, RNA in situ); (embryonic stage 5, RNA in situ); 1 more
- Rtnl1: (embryonic stage 4, RNA in situ); (embryonic stage 7, RNA in situ); 11 more
- santa-maria (scavenger receptor acting in neural tissue and majority of rhodopsin is absent): (embryonic stage 14, RNA in situ); (embryonic stage 13, RNA in situ); 2 more
- scf: (embryonic stage 12, RNA in situ); (embryonic stage 10, RNA in situ); 11 more
- Shmt: (embryonic stage 7, RNA in situ); (embryonic stage 9, RNA in situ); 7 more
- Sirt4: (embryonic stage 13, RNA in situ); (embryonic stage 14, RNA in situ); 2 more
- sisA: (embryonic stage 12, RNA in situ); (embryonic stage 5, RNA in situ); 12 more
- smp-30: (embryonic stage 15, RNA in situ); (embryonic stage 16, RNA in situ); 2 more
- Smvt: (embryonic stage 11, RNA in situ); (embryonic stage 10, RNA in situ); 4 more
- SNCF: (embryonic stage 9, RNA in situ); (embryonic stage 4, RNA in situ); 5 more
- Sodh1: (embryonic stage 9, RNA in situ); (embryonic stage 7, RNA in situ); 4 more
- Sodh2: (embryonic stage 13, RNA in situ); (embryonic stage 11, RNA in situ); 4 more
- speck (speck): (embryonic stage 11, RNA in situ); (embryonic stage 14, RNA in situ); 4 more
- Spn27A: (embryonic stage 12, RNA in situ); (embryonic stage 16, RNA in situ); 4 more
- Spn42Da: (embryonic stage 11, RNA in situ); (embryonic stage 15, RNA in situ); 4 more
- spo: (embryonic stage 7, RNA in situ); (embryonic stage 5, RNA in situ); 4 more
- Sptz: (embryonic stage 12, RNA in situ); (embryonic stage 14, RNA in situ); 4 more
- srp: (embryonic stage 5, in situ reporter) PMID:21386906; (embryonic stage 7, RNA in situ); 8 more
- Srr: (embryonic stage 10, RNA in situ); (embryonic stage 7, RNA in situ); 5 more
- stumps: (embryonic stage 8, RNA in situ); (embryonic stage 7, RNA in situ)
- subdued: (embryonic stage 7, RNA in situ); (embryonic stage 14, RNA in situ); 8 more
- sut1: (embryonic stage 15, RNA in situ); (embryonic stage 14, RNA in situ); 4 more
- Tdc1: (embryonic stage 6, RNA in situ); (embryonic stage 9, RNA in situ); 5 more
- Tep2: (embryonic stage 12, RNA in situ); (embryonic stage 11, RNA in situ); 2 more
- tex (tex): (embryonic stage 6, RNA in situ); (embryonic stage 4, RNA in situ); 1 more
- tinc: (embryonic stage 5, RNA in situ); (embryonic stage 6, RNA in situ); 1 more
- Tip60: (embryonic stage 4, immunohistochemistry) PMID:19949809; (embryonic stage 5, immunohistochemistry) PMID:19949809
- tld: (embryonic stage 6, RNA in situ); (embryonic stage 8, RNA in situ); 3 more
- TM4SF: (embryonic stage 12, RNA in situ); (embryonic stage 16, RNA in situ); 4 more
- Toll-9: (embryonic stage 5, RNA in situ) PMID:12617819
- TP53INP: (embryonic stage 5, RNA in situ); (embryonic stage 6, RNA in situ); 1 more
- Tps1: (embryonic stage 16, RNA in situ); (embryonic stage 15, RNA in situ); 4 more
- Traf4: (embryonic stage 6, RNA in situ); (embryonic stage 7, RNA in situ); 3 more
- Tret1-1: (embryonic stage 15, RNA in situ); (embryonic stage 12, RNA in situ); 4 more
- Tret1-2: (embryonic stage 16, RNA in situ); (embryonic stage 13, RNA in situ); 4 more
- Tsp2A: (embryonic stage 9, RNA in situ); (embryonic stage 10, RNA in situ); 2 more
- ttk: (embryonic stage 10, RNA in situ); (gastrula stage, RNA in situ) PMID:1372245; 6 more
- udd: (embryonic stage 12, RNA in situ); (embryonic stage 11, RNA in situ)
- Ugt35D1 (UDP-glycosyltransferase family 35 member D1): (embryonic stage 13, RNA in situ); (embryonic stage 15, RNA in situ); 6 more
- Ugt36D1: (embryonic stage 13, RNA in situ); (embryonic stage 14, RNA in situ); 4 more
- Ugt37D1: (embryonic stage 12, RNA in situ); (embryonic stage 8, RNA in situ); 4 more
- ush: (embryonic stage 5, RNA in situ); (embryonic stage 7, RNA in situ); 3 more
- Vha68-2 (Vacuolar H[+] ATPase 68 kDa subunit 2): (embryonic stage 12, RNA in situ); (embryonic stage 11, RNA in situ)
- wtrw: (embryonic stage 12, RNA in situ); (embryonic stage 11, RNA in situ)
- yin: (embryonic stage 6, RNA in situ); (embryonic stage 4, RNA in situ); 1 more
- yip2: (embryonic stage 13, RNA in situ); (embryonic stage 11, RNA in situ); 4 more
- Yp3: (embryonic stage 13, RNA in situ); (embryonic stage 16, RNA in situ); 2 more
- ZnT35C: (embryonic stage 11, RNA in situ); (embryonic stage 12, RNA in situ)
- ZnT63C (Zinc transporter 63C): (embryonic stage 13, RNA in situ); (embryonic stage 10, RNA in situ); 11 more
- ZnT77C: (embryonic stage 10, RNA in situ); (embryonic stage 12, RNA in situ); 7 more

Structure: yolk nucleus
Nucleus that stays behind in the yolky interior of the syncytial embryo following the migration of a subset of nuclei to the periphery from cycle 8. There are around 50 of these nuclei. Yolk nuclei cease dividing in cycle 10 and become polyploid.
Identifier: FBbt:00000057
Synonyms: vitellophage
Parent terms: is a extraembryonic structure; is a cell component
